Organism: Danio rerio
Source: Gene Ontology annotations
Aspect: cellular component
Evidence codes: IBA biological aspect of ancestor; IEA electronic annotation; ISS sequence or structural similarity

Genes annotated directly (2):
- apoeb (apolipoprotein Eb): part of, ISS; IBA
- apoc2 (apolipoprotein C2): part of, IBA; IEA

Genes annotated directly: part of, IBA (7):
- apoa1a (apolipoprotein A1a)
- apoa1b (apolipoprotein A1b)
- apoba (apolipoprotein Ba)
- apobb.1 (apolipoprotein Bb, tandem duplicate 1)
- apobb.2 (apolipoprotein Bb, tandem duplicate 2)
- apoc1 (apolipoprotein C1)
- zgc:162608 (zgc:162608)

GO term: very-low-density lipoprotein particle
A triglyceride-rich lipoprotein particle that is typically composed of APOB100, APOE and APOCs and has a density of about 1.006 g/ml and a diameter of between 20-80 nm. It is found in blood and transports endogenous products (newly synthesized cholesterol and triglycerides) from the liver.
Identifier: GO:0034361
Synonyms: very-low-density lipoprotein complex; VLDL complex; VLDL particle
Parent terms: is a triglyceride-rich plasma lipoprotein particle
